Set: Thumb aplasia
Species: Homo sapiens
Database: Enrichr library DisGeNET
Set type: genes associated with a disease
Resource: https://www.disgenet.org

Genes (18):
RAD51C TBX5 RIPK4 FANCD2 FANCC PTEN SALL4 FANCB ERCC4 FANCA FIG4 VAC14 RPS19 SF3B4 RPL26 RECQL4 ZBTB16 FANCE
